Organism: Homo sapiens
Source: DSigDB
Evidence: text mining of abstracts

Genes named with it (3):
- AURKB (aurora kinase B): PMID 23233559, 22654526, 23645167, 21182488, 23969938, 23969938
- CSF3 (colony stimulating factor 3): PMID 21848522, 21848522, 22801963, 21883483, 20664824
- DCK (deoxycytidine kinase): PMID 23421409, 22302964, 21127859, 23648290, 24692694, 21245102

Compound: Clofarabine
